MBD4 human tf ARCHS4 coexpression
Homo sapiens, Enrichr library ARCHS4 TFs Coexp

Set type: genes whose expression correlates most with the named gene across public RNA-seq samples
Resource: http://amp.pharm.mssm.edu/archs4

Genes (299):
AC004019.10, AC004129.9, AC009517.2, AC024060.1, AC068724.1, AC069154.4, AC074019.2, AC079767.3, AC105402.2, ACD, ACP1, AHI1, AKR7A2, AL596220.1, ALKBH4, ANGEL1, ANO8, AP000797.2, AP3S2, APPL1, ARHGEF19, ARL11, ARV1, ATP11C, ATP23,
ATP6AP1L, ATRIP, B4GALT1, BAZ1A, BCAP29, BCL2L10, BLVRA, BMS1P12, BMS1P8, BOD1, BTG4, BTK, CAB39, CAMLG, CCDC120, CCDC39, CCZ1, CD180, CD2BP2, CD37, CD53, CDK5RAP3, CDK7, CEP120, CFAP68,
CH17-472G23.2, CHRAC1, CHRNA4, CIB1, CIMIP2A, CLNS1A, CNTRL, COL25A1, COL4A6, COX16, COX4I1P2, CPAP, CRIPT, CTB-159G17.3, CTB-63M22.1, CTD-2218G20.1, CTD-2537I9.19, CUL1, CYP21A2, DECR1, DIAPH2, DIO3, DLK1, DNAJA1P3, DNASE2,
DNMT1, DPH5, EAF2, EBLN1, EGFL8, EZHIP, FAM120B, FAM53B, FANCD2OS, FNBP4, GALNT12, GAPT, GARRE1, GCNT1, GEMIN5, GGPS1, GJD2, GLIS2, GLUD1P2, GNAZ, GPR37, GTF2IRD1P1, GTF2IRD2, H1-8, H3P36,
H3P6, HINT1, HINT1P1, HNRNPA1P23, HPS4, HSD17B14, HSD17B8, HYPK, IDNK, IFT25, IFT43, IFTAP, IGDCC3, INSC, IREB2, JHY, KPNA7, LGALS17A, LINC02693, LINGO2, LMO1, LRRC37A3, LRRC3B, LRRC55, LTB4R,
MANBA, MAP1S, MATCAP1, MED4, MEIOSIN, METTL14, METTL5, MIS18BP1, MORF4L1P5, MOS, MPHOSPH8, MPHOSPH9, MPND, MRPL2, MRPL35P3, MRPL53, MRPS5, MSH2, NCAPD2P1, NCKAP1L, NDC1, NDUFA7, NEU3, NKAIN4, NLRP14,
NMD3, NOM1, NPHP4, NPIPB1P, NPM1P13, NPM1P24, NPM1P31, NRBF2, OFD1, OOSP2, OTX2, P3H4, PANK1, PCDH19, PCDHA8, PET100, PEX11G, PFDN1, PFN4, PHF21B, PI4KAP2, PIERCE2, PJVK, PLEKHO1, POLG,
PRR11, PSMD10P1, PTRHD1, QTGAL, R3HDM1, RAB28P5, RAB4A, RACK1, RAD50, RALA, RBIS, REM2, RFX5, RIDA, RING1, RMP64, RNF24, RNF34, RP11-111F5.2, RP11-142L4.2, RP11-147I11.1, RP11-147K6.1, RP11-156G14.6, RP11-215A21.2, RP11-231P20.2,
RP11-252I14.1, RP11-256K7.1, RP11-341D18.2, RP11-367H5.8, RP11-377K22.2, RP11-395M19.1, RP11-402P6.13, RP11-419N10.5, RP11-420H19.3, RP11-478C6.6, RP11-480N24.4, RP11-492M23.2, RP11-494M8.1, RP11-545M17.2, RP11-546B8.1, RP11-61F5.1, RP11-927P21.9, RP13-228J13.6, RP3-399J4.2, RP3-412A9.12, RP3-454G6.2, RP4-631H13.5, RPL10AP3, RPL12P13, RPL18,
RPL21P112, RPL32P29, RPL36AP48, RPL39P34, RPL39P36, RPL3P9, RPL5, RPL5P4, RPL9P16, RPS13, RPS15A, RPS15AP11, RPS15AP12, RPS15AP24, RPS15AP38, RPS17P1, RPS27P25, RPS3AP40, RPS7P13, RPSAP18, RSU1P2, SERP2, SHROOM2, SIDT1, SIX3,
SLAIN2, SLC25A27, SLC7A13, SMARCA2, SMOC1, SMUG1, SPDYE1, SPDYE9, SPIB, SPIDR, STMND1, SYK, TAF9, TARBP2, TASL, TBC1D3I, TCL1A, TFR2, THAP12, TIMM10B, TLE4, TMEM268, TMEM74B, TMEM94, TP53BP2,
TPGS2, TRIM52, TRIP4, TVP23C, UBE2R2, UBE2V2, UNC45A, USP43, VCF2, WAC, WBP4, WDR97, WEE2, XRN2, ZAR1L, ZIC4, ZNF311, ZNF444, ZNF544, ZNF551, ZNF684, ZNF691, ZNF709, ZNF840P
